genital tubercle (part 1 of 3)
Mus musculus, Alliance of Genome Resources curated wild-type expression

The genital tubercle (GT) is a medial swelling seen at the level of the hind limb buds, adjacent to the cloaca and posterior/caudal to the urogenital sinus (UGS). At TS:19 the genital tubercle can be subdivided into a dorsal genital swelling and two ventrolateral genital swellings, which have merged into a single genital tubercle. At TS:19, is comprised of urethral plate epithelium and surface ectoderm of genital tubercle. The urethral plate epithelium and surface ectoderm together are known as the cloacal membrane. Derives from the TS:17-TS:18 genital swelling. From TS:20, the genital tubercle becomes genital tubercle of male/female.

Identifier: EMAPA:17382
Parent terms: part of reproductive system
Child terms with annotated genes: urogenital membrane (4); genital tubercle of male (311); genital tubercle of female (139); urethral fold (20); phallic urethra (132); urethral plate epithelium (85); genital swelling of genital tubercle (6); preputial swelling (85); surface ectoderm of genital tubercle (5); genital tubercle mesenchyme (107); genital tubercle epithelium (30); prepuce (40); distal genital tubercle (42); glans of genital tubercle (160); proximal genital tubercle (29)
Aspect: anatomical structure

Genes expressed here (1379):
- Iars2: (TS22, RNA in situ) PMID:14681479
- Atrx: (TS21, RNA in situ) PMID:21672208; (TS22, RNA in situ) PMID:14681479; 1 more
- Tmpo (thymopoietin): (TS22, RNA in situ) PMID:14681479
- Actc1: (TS22, RNA in situ) PMID:14681479
- Lpcat4: (TS22, RNA in situ) PMID:14681479
- Jun: (TS22, RNA in situ) PMID:14681479
- Tacr3: (TS22, RNA in situ) PMID:14681479
- Prim2 (DNA primase, p58 subunit): (TS22, RNA in situ) PMID:14681479
- Elf4: (TS23, RNA in situ); (TS22, RNA in situ) PMID:14681479
- Ndufa10: (TS22, RNA in situ) PMID:14681479
- Hif1a: (TS19, RNA in situ) PMID:20059953
- Cdk5: (TS22, RNA in situ) PMID:14681479
- Cd248: (TS21, knock-in reporter) PMID:21402174; (TS22, knock-in reporter) PMID:21402174; 1 more
- Cdh4: (TS22, RNA in situ) PMID:14681479
- Mecp2: (TS22, RNA in situ) PMID:14681479
- Phf13: (TS19, RNA in situ) PMID:20059953
- Nrdc: (TS20, RNA in situ) PMID:9479496
- Gls: (TS22, RNA in situ) PMID:14681479
- Slc38a7: (TS22, RNA in situ) PMID:14681479
- Sdhd: (TS22, RNA in situ) PMID:14681479
- Pdgfra: (TS19, immunohistochemistry) PMID:30323271; (TS21, immunohistochemistry) PMID:30323271; 1 more
- Entpd6: (TS22, RNA in situ) PMID:14681479
- Tcf7l2: (TS22, RT-PCR) PMID:18635608; (TS20, RT-PCR) PMID:18635608; 4 more
- Acsbg1: (TS22, RNA in situ) PMID:14681479
- Grik1 (glutamate receptor, ionotropic, kainate 1): (TS22, RNA in situ) PMID:14681479
- Galk2: (TS22, RNA in situ) PMID:14681479
- Bmpr2: (TS20, RNA in situ) PMID:12783783
- Idh3b: (TS22, RNA in situ) PMID:14681479
- Gm20186: (TS22, RNA in situ) PMID:14681479
- Fzd8: (TS22, RT-PCR) PMID:18635608; (TS20, RT-PCR) PMID:18635608; 1 more
- Sepsecs: (TS22, RNA in situ) PMID:14681479
- Ybx3: (TS19, RNA in situ) PMID:24146773; (TS19, RNA in situ) PMID:20059953
- Adcy6: (TS22, RNA in situ) PMID:14681479
- Rtn2: (TS22, RNA in situ) PMID:14681479
- Nudc: (TS22, RNA in situ) PMID:14681479
- Mgp: (TS22, RNA in situ) PMID:14681479
- Abcg1 (ATP binding cassette subfamily G member 1): (TS22, RNA in situ) PMID:14681479
- Sall4: (TS19, RNA in situ) PMID:20059953; (TS19, RNA in situ) PMID:12826753; 5 more
- Pkia: (TS22, RNA in situ) PMID:14681479
- Cth: (TS22, RNA in situ) PMID:14681479
- Six2: (TS19, RNA in situ) PMID:23390542; (TS19, RNA in situ) PMID:7720577; 3 more
- Gjb2: (TS22, RNA in situ) PMID:14681479; (TS21, RNA in situ) PMID:20510229
- Kctd13: (TS23, RNA in situ) PMID:36196997; (TS21, RNA in situ) PMID:36196997
- Shox2: (TS21, RT-PCR) PMID:15944189; (TS23, RNA in situ) PMID:9466998; 2 more
- Cemip2: (TS22, RNA in situ) PMID:17953485; (TS22, RNA in situ) PMID:14681479
- Tcf12: (TS22, RNA in situ) PMID:14681479
- Calm3: (TS22, RNA in situ) PMID:14681479
- Isl1: (TS23, RT-PCR) PMID:31558700; (TS21, RT-PCR) PMID:31558700; 7 more
- Slit2: (TS20, RNA in situ) PMID:10349621; (TS22, RNA in situ) PMID:14681479; 1 more
- Nkain4: (TS22, RNA in situ) PMID:14681479
- Irf6: (TS19, RNA in situ) PMID:20059953
- Mylip: (TS22, RNA in situ) PMID:14681479
- Csl: (TS22, RNA in situ) PMID:14681479
- Cndp1: (TS22, RNA in situ) PMID:14681479
- Wif1: (TS22, RNA in situ) PMID:14681479
- Tgm3: (TS22, RNA in situ) PMID:14681479
- Gsx1: (TS22, RNA in situ) PMID:14681479
- Dnajb9: (TS22, RNA in situ) PMID:14681479
- Efnb2: (TS22, RT-PCR) PMID:31830612; (TS25, RT-PCR) PMID:31830612; 5 more
- Plcd3: (TS22, RNA in situ) PMID:14681479
- Mapk6: (TS22, RNA in situ) PMID:14681479
- Suclg1: (TS22, RNA in situ) PMID:14681479
- Acat2: (TS22, RNA in situ) PMID:14681479
- Nudt2: (TS22, RNA in situ) PMID:14681479
- Cstb: (TS22, RNA in situ) PMID:14681479
- Adat1: (TS22, RNA in situ) PMID:14681479
- Gnai2: (TS22, RNA in situ) PMID:14681479
- Gja1: (TS22, RNA in situ) PMID:14681479; (TS21, RNA in situ) PMID:20510229
- Lcat: (TS22, RNA in situ) PMID:14681479
- Dhfr: (TS22, RNA in situ) PMID:14681479
- Penk: (TS22, RNA in situ) PMID:14681479
- Runx3: (TS22, RNA in situ) PMID:14681479
- Wars2: (TS22, RNA in situ) PMID:14681479
- Hoxd9: (TS20, RNA in situ) PMID:2569970; (TS20, RNA in situ) PMID:1685889
- Gpld1: (TS22, RNA in situ) PMID:14681479
- Pld1: (TS22, RNA in situ) PMID:14681479
- P3h4: (TS22, RNA in situ) PMID:14681479
- Fgf7: (TS22, RNA in situ) PMID:14681479
- Fgf5: (TS22, RNA in situ) PMID:14681479
- Adamts1: (TS22, RNA in situ) PMID:14681479
- Dlx5 (distal-less homeobox 5): (TS19, RNA in situ) PMID:20059953; (TS19, RNA in situ) PMID:22914741; 2 more
- Ldhc: (TS22, RNA in situ) PMID:14681479
- Aco2: (TS22, RNA in situ) PMID:14681479
- Abat: (TS22, RNA in situ) PMID:14681479
- Emilin1: (TS21, RNA in situ) PMID:12475644
- Ca11: (TS22, RNA in situ) PMID:14681479
- Ctnna2 (catenin alpha 2): (TS22, RNA in situ) PMID:14681479
- Ndufs4: (TS22, RNA in situ) PMID:14681479
- Acss1: (TS22, RNA in situ) PMID:14681479
- Gch1: (TS22, RNA in situ) PMID:14681479
- Mcm7: (TS22, RNA in situ) PMID:14681479
- Atp6v1b2: (TS22, RNA in situ) PMID:14681479
- Ptprm: (TS22, RNA in situ) PMID:14681479
- Lhx9: (TS22, RNA in situ) PMID:14681479; (TS22, RNA in situ) PMID:17953485
- Tyms: (TS22, RNA in situ) PMID:14681479
- Itga6: (TS20, RNA in situ) PMID:8573717
- Hnf1b: (TS22, RNA in situ) PMID:14681479
- Zfp788: (TS22, RNA in situ) PMID:14681479
- Pdlim4 (PDZ and LIM domain 4): (TS19, RNA in situ) PMID:24146773; (TS19, RNA in situ) PMID:20059953
- Six5: (TS22, RNA in situ) PMID:14681479
- Pgam2: (TS22, RNA in situ) PMID:14681479
- Chrm3: (TS22, RNA in situ) PMID:14681479
- Eya1: (TS19, RNA in situ) PMID:9006082; (TS20, RNA in situ) PMID:9006082; 2 more
- Pank4: (TS22, RNA in situ) PMID:14681479
- Gfap: (TS22, RNA in situ) PMID:14681479
- Gpr88: (TS22, RNA in situ) PMID:14681479
- Ak3: (TS22, RNA in situ) PMID:14681479
- Gas5: (TS22, RNA in situ) PMID:14681479
- Icmt: (TS22, RNA in situ) PMID:14681479
- Atp5pb: (TS22, RNA in situ) PMID:14681479
- Plpp1: (TS22, RNA in situ) PMID:14681479
- Cntn3 (contactin 3): (TS22, RNA in situ) PMID:14681479
- Polr2l: (TS22, RNA in situ) PMID:14681479
- Ca10: (TS22, RNA in situ) PMID:14681479
- Smc4: (TS22, RNA in situ) PMID:14681479
- Ascl1: (TS22, RNA in situ) PMID:14681479
- Dlk1: (TS22, RNA in situ) PMID:14681479
- Sgo1: (TS22, RNA in situ) PMID:14681479
- Tax1bp1: (TS19, RNA in situ) PMID:15509224
- Bdp1: (TS22, RNA in situ) PMID:14681479
- Ube3b: (TS22, RNA in situ) PMID:14681479
- Ndufa7: (TS22, RNA in situ) PMID:14681479
- Slc22a17 (solute carrier family 22 (organic cation transporter), member 17): (TS22, RNA in situ) PMID:14681479
- Slc12a9: (TS22, RNA in situ) PMID:14681479
- Uqcrc1: (TS22, RNA in situ) PMID:14681479
- Adh7: (TS22, RNA in situ) PMID:14681479
- Nrip1 (nuclear receptor interacting protein 1): (TS22, RNA in situ) PMID:14681479
- Rdh13: (TS22, RNA in situ) PMID:14681479
- Pou5f1: (TS20, RNA in situ) PMID:18096721
- Acot1: (TS22, RNA in situ) PMID:14681479
- Cdh2: (TS22, RNA in situ) PMID:14681479
- Ephb2: (TS21, immunohistochemistry) PMID:17304517; (TS22, RNA in situ) PMID:14681479
- Cdk4: (TS22, RNA in situ) PMID:14681479
- Gdi2: (TS22, RNA in situ) PMID:14681479
- Dusp1: (TS22, RNA in situ) PMID:14681479
- Cask (calcium/calmodulin dependent serine protein kinase): (TS22, RNA in situ) PMID:14681479
- Chat: (TS22, RNA in situ) PMID:14681479
- Ctps1: (TS22, RNA in situ) PMID:14681479
- Atf1: (TS19, RNA in situ) PMID:24146773; (TS19, RNA in situ) PMID:20059953
- Pgam1: (TS22, RNA in situ) PMID:14681479
- Lmo4: (TS19, RNA in situ) PMID:24146773; (TS19, RNA in situ) PMID:20059953
- Sat1: (TS22, RNA in situ) PMID:14681479
- Tenm3: (TS22, RNA in situ) PMID:14681479
- Tcf7: (TS20, RNA in situ) PMID:18635608; (TS22, RT-PCR) PMID:18635608; 6 more
- Prkcz: (TS22, RNA in situ) PMID:14681479
- Anpep: (TS22, RNA in situ) PMID:14681479
- Gli3: (TS22, RNA in situ) PMID:14681479; (TS22, RNA in situ) PMID:8150204; 3 more
- Hoxd12: (TS19, RNA in situ) PMID:20059953; (TS19, RNA in situ) PMID:24146773
- Galnt18: (TS22, RNA in situ) PMID:14681479
- Runx1t1 (RUNX1 translocation partner 1): (TS22, RNA in situ) PMID:14681479
- Rel (Rel proto-oncogene, NFKB subunit): (TS19, RNA in situ) PMID:20059953
- Atp1a1: (TS22, RNA in situ) PMID:14681479
- Jund: (TS22, RNA in situ) PMID:14681479
- Barx2: (TS19, RNA in situ) PMID:20059953
- Paxbp1: (TS22, RNA in situ) PMID:14681479
- Jarid2: (TS22, RNA in situ) PMID:14681479
- Plp1 (proteolipid protein (myelin) 1): (TS22, RNA in situ) PMID:14681479
- Tango2: (TS21, RNA in situ) PMID:8268909
- Plcb1: (TS22, RNA in situ) PMID:14681479
- Hs6st1: (TS22, RNA in situ) PMID:14681479; (TS22, RNA in situ) PMID:15499561
- Krt5: (TS21, RNA in situ) PMID:20510229
- Ivd: (TS22, RNA in situ) PMID:14681479
- Acad9: (TS22, RNA in situ) PMID:14681479
- Sgk1: (TS22, RT-PCR) PMID:15944189; (TS21, RT-PCR) PMID:15944189; 3 more
- Stag1 (STAG1 cohesin complex component): (TS22, RNA in situ) PMID:14681479
- Vps26c: (TS22, RNA in situ) PMID:14681479
- Crabp2: (TS21, RNA in situ) PMID:1333403; (TS20, RNA in situ) PMID:1333403; 1 more
- Lrrc3: (TS22, RNA in situ) PMID:14681479
- Adcy1: (TS22, RNA in situ) PMID:14681479
- Etv5: (TS19, RNA in situ) PMID:20059953; (TS19, RNA in situ) PMID:24146773
- AI606473: (TS22, RNA in situ) PMID:14681479
- Ctps2: (TS22, RNA in situ) PMID:14681479
- Hes3: (TS22, RNA in situ) PMID:14681479
- Acot7: (TS22, RNA in situ) PMID:14681479
- Polr2b: (TS22, RNA in situ) PMID:14681479
- Tpi1: (TS22, RNA in situ) PMID:14681479
- Mthfsl: (TS22, RNA in situ) PMID:14681479
- Nme7: (TS22, RNA in situ) PMID:14681479
- Cdh3: (TS22, RNA in situ) PMID:14681479
- Lhx8: (TS22, RNA in situ) PMID:14681479
- Setd7: (TS22, RNA in situ) PMID:14681479
- Pla2g12a: (TS22, RNA in situ) PMID:14681479
- Siah1b: (TS22, RNA in situ) PMID:14681479
- Acad8: (TS22, RNA in situ) PMID:14681479
- Ttyh1: (TS22, RNA in situ) PMID:14681479; (TS22, RNA in situ) PMID:17953485
- Gmppb (GDP-mannose pyrophosphorylase B): (TS22, RNA in situ) PMID:14681479
- Mfng: (TS22, RNA in situ) PMID:14681479
- Gmds: (TS22, RNA in situ) PMID:14681479
- Dpyd: (TS22, RNA in situ) PMID:14681479
- Kmt2c: (TS22, RNA in situ) PMID:16459028
- Bmpr1b (bone morphogenetic protein receptor, type 1B): (TS20, RNA in situ) PMID:7750489; (TS20, RNA in situ) PMID:12783783
- Tenm4: (TS21, RT-PCR) PMID:15944189; (TS20, RT-PCR) PMID:15944189; 2 more
- Ccn3: (TS22, RNA in situ) PMID:14681479
- Spred2: (TS19, knock-in reporter) PMID:20882678
- Rec8: (TS22, RNA in situ) PMID:14681479
- Got2: (TS22, RNA in situ) PMID:14681479
- Rnaset2b: (TS22, RNA in situ) PMID:14681479
- Ar: (TS22, RNA in situ) PMID:14681479; (TS19, RT-PCR) PMID:16945680; 3 more
- Gart: (TS22, RNA in situ) PMID:14681479
- Nt5m: (TS22, RNA in situ) PMID:14681479
- Nos3: (TS22, RNA in situ) PMID:14681479
- Pold3 (polymerase (DNA-directed), delta 3, accessory subunit): (TS22, RNA in situ) PMID:14681479
- Fgf11: (TS22, RNA in situ) PMID:14681479
- Sfn: (TS22, RNA in situ) PMID:14681479
- Mef2c: (TS22, RNA in situ) PMID:14681479
- Galnt17: (TS22, RNA in situ) PMID:14681479
- Rai14: (TS20, RNA in situ) PMID:11042181
- Itga4: (TS22, RNA in situ) PMID:14681479
- Tomm70a: (TS22, RNA in situ) PMID:14681479
- Mpo: (TS22, RNA in situ) PMID:14681479
- Gfra2: (TS21, RNA in situ) PMID:15944189; (TS20, RT-PCR) PMID:15944189; 4 more
- Cpt1c: (TS22, RNA in situ) PMID:14681479
- Pitx1: (TS22, RNA in situ) PMID:14681479
- Ctnnb1: (TS22, RNA in situ) PMID:14681479
- Gmps: (TS22, RNA in situ) PMID:14681479
- Dach1: (TS19, RNA in situ) PMID:9651501; (TS21, RNA in situ) PMID:9915577; 2 more
- Acadsb: (TS22, RNA in situ) PMID:14681479
- Slc25a3: (TS22, RNA in situ) PMID:14681479
- Aldh7a1: (TS22, RNA in situ) PMID:14681479
- H2bc4: (TS22, RNA in situ) PMID:14681479
- Psap: (TS22, RNA in situ) PMID:14681479
- Pgk1: (TS22, RNA in situ) PMID:14681479
- Gstp1: (TS22, RNA in situ) PMID:14681479
- Dct (dopachrome tautomerase): (TS22, RNA in situ) PMID:14681479
- Evx1: (TS19, RNA in situ) PMID:15509224; (TS20, RNA in situ) PMID:7579515
- Rest: (TS21, RNA in situ) PMID:7871435
- Ephb6: (TS22, RNA in situ) PMID:14681479
- Ooep: (TS22, RNA in situ) PMID:14681479
- Mupc: (TS22, RNA in situ) PMID:14681479
- Trp63: (TS20, immunohistochemistry) PMID:36680528; (TS19, RNA in situ) PMID:21042780; 3 more
- Degs1: (TS22, RNA in situ) PMID:14681479
- Hk1: (TS22, RNA in situ) PMID:14681479
- Adcy3: (TS22, RNA in situ) PMID:14681479
- Bhlhe22: (TS22, RNA in situ) PMID:14681479
- Hmga2 (high mobility group AT-hook 2): (TS19, RNA in situ) PMID:20059953
- Nrcam: (TS22, RNA in situ) PMID:14681479
- Mcm2: (TS19, RNA in situ) PMID:24146773; (TS19, RNA in situ) PMID:20059953
- Cdh1: (TS22, RNA in situ) PMID:14681479
- Pde1a: (TS22, RNA in situ) PMID:14681479
- Dusp14: (TS22, RNA in situ) PMID:14681479
- Etv4: (TS20, RNA in situ)
- Serpinf1: (TS22, RNA in situ) PMID:14681479
- Me2: (TS22, RNA in situ) PMID:14681479
- Ets2: (TS19, RNA in situ) PMID:20059953
- Hoxa2: (TS22, RNA in situ) PMID:14681479
- Tst: (TS22, RNA in situ) PMID:14681479
- Hoxa9: (TS22, RNA in situ) PMID:14681479
- Ntan1: (TS22, RNA in situ) PMID:14681479
- Kifc5b: (TS22, RNA in situ) PMID:14681479
- Nt5c2: (TS22, RNA in situ) PMID:14681479
- Elk3: (TS22, RNA in situ) PMID:14681479
- Wnt2: (TS20, RT-PCR) PMID:18635608; (TS19, RT-PCR) PMID:18635608; 2 more
- P4ha3: (TS22, RNA in situ) PMID:14681479
- Fgfr1 (fibroblast growth factor receptor 1): (TS22, RNA in situ) PMID:14681479; (TS22, RNA in situ) PMID:1667382
- Itga3 (integrin alpha 3): (TS22, RNA in situ) PMID:14681479
- Prrx2: (TS22, RNA in situ) PMID:14681479; (TS22, RNA in situ) PMID:1680375
- Ddx3x: (TS22, RNA in situ) PMID:14681479
- Galk1: (TS22, RNA in situ) PMID:14681479
- Stag2: (TS22, RNA in situ) PMID:14681479
- Erh: (TS22, RNA in situ) PMID:14681479
- Epha2: (TS21, immunohistochemistry) PMID:17304517
- Slc15a2: (TS22, RNA in situ) PMID:14681479
- Grm3: (TS22, RNA in situ) PMID:17953485; (TS22, RNA in situ) PMID:14681479
- Mapk8ip2: (TS22, RNA in situ) PMID:14681479
- Ccnd2: (TS22, RNA in situ) PMID:14681479
- Meis1: (TS19, RNA in situ) PMID:24146773; (TS19, RNA in situ) PMID:20059953
- Rab13 (RAB13, member RAS oncogene family): (TS21, RNA in situ) PMID:41155247
- Syt7: (TS22, RNA in situ) PMID:14681479
- Gli2: (TS22, RNA in situ) PMID:8150204; (TS21, RNA in situ) PMID:11684660
- Art1: (TS22, RNA in situ) PMID:14681479
- Efnb1: (TS22, RNA in situ) PMID:14681479; (TS20, RNA in situ) PMID:7649373
- Slc9a8: (TS22, RNA in situ) PMID:14681479
- Plau: (TS22, RNA in situ) PMID:14681479
- Ptbp2: (TS22, RNA in situ) PMID:14681479
- Ocln: (TS22, RNA in situ) PMID:14681479
- Hap1: (TS22, RNA in situ) PMID:14681479
- Sema5a: (TS22, RNA in situ) PMID:14681479
- St6galnac5: (TS22, RNA in situ) PMID:14681479
- Sdhb: (TS22, RNA in situ) PMID:14681479
- Septin7: (TS22, RNA in situ) PMID:14681479
- Cerk: (TS22, RNA in situ) PMID:14681479
- Acaa2: (TS22, RNA in situ) PMID:14681479
- Cdkn2c: (TS22, RNA in situ) PMID:14681479
- Hsd17b4: (TS22, RNA in situ) PMID:14681479
- Lsr: (TS21, RT-PCR) PMID:15944189; (TS21, RNA in situ) PMID:15944189
- Spi1 (Spi-1 proto-oncogene): (TS22, RNA in situ) PMID:14681479
- Dkk3 (dickkopf WNT signaling pathway inhibitor 3): (TS22, RNA in situ) PMID:14681479
- Syt1: (TS22, RNA in situ) PMID:14681479
- Msx2: (TS21, RT-PCR) PMID:21968101; (TS21, RT-PCR) PMID:15944189; 8 more
- Gadd45g: (TS22, RNA in situ) PMID:14681479
- Cdkn1a: (TS22, RNA in situ) PMID:14681479
- Ntrk3: (TS22, RNA in situ) PMID:14681479
- Tbx4: (TS20, RNA in situ) PMID:8853987; (TS20, RNA in situ) PMID:21932311; 4 more
- Phgdh (3-phosphoglycerate dehydrogenase): (TS22, RNA in situ) PMID:14681479
- Dusp16: (TS22, RNA in situ) PMID:14681479
- Rad54b (RAD54 homolog B (S. cerevisiae)): (TS22, RNA in situ) PMID:14681479
- Cant1: (TS22, RNA in situ) PMID:14681479
- Nrtn: (TS22, RNA in situ) PMID:14681479
- Prkd2: (TS22, RNA in situ) PMID:16377259
- Slit3: (TS21, RNA in situ) PMID:10349621; (TS19, RNA in situ) PMID:10349621
- Helz2: (TS22, RNA in situ) PMID:14681479
- Ngfr: (TS22, RNA in situ) PMID:14681479
- Crat: (TS22, RNA in situ) PMID:14681479
- Fdps: (TS22, RNA in situ) PMID:14681479
- Mafb: (TS22, RNA in situ) PMID:14681479
- Gys1 (glycogen synthase 1, muscle): (TS22, RNA in situ) PMID:14681479
- Csnk2a2: (TS22, RNA in situ) PMID:14681479
- Trappc10: (TS22, RNA in situ) PMID:14681479
- Ctnna1: (TS22, RNA in situ) PMID:14681479
- Pcsk1n: (TS22, RNA in situ) PMID:14681479
- Ube2g2: (TS22, RNA in situ) PMID:14681479
- Tgtp1: (TS22, RNA in situ) PMID:14681479
- Pck2: (TS22, RNA in situ) PMID:14681479
- Zbtb16: (TS22, RNA in situ) PMID:14681479
- Pde5a: (TS22, RNA in situ) PMID:14681479
- Ghitm: (TS22, RNA in situ) PMID:14681479
- Plcb4: (TS22, RNA in situ) PMID:14681479
- Daam2: (TS22, RNA in situ) PMID:15533824
- Apba2: (TS22, RNA in situ) PMID:14681479
- Nkx2-4: (TS22, RNA in situ) PMID:14681479
- Akap8: (TS22, RNA in situ) PMID:14681479
- Dctd: (TS22, RNA in situ) PMID:14681479
- Bicral: (TS22, RNA in situ) PMID:14681479
- Irx1: (TS22, RNA in situ) PMID:14681479
- Spink1: (TS23, knock-in reporter) PMID:18386042
- Fah: (TS22, RNA in situ) PMID:14681479
- Evx2: (TS21, RNA in situ) PMID:7579515; (TS20, RNA in situ) PMID:7579515; 3 more
- Lig1: (TS22, RNA in situ) PMID:14681479
- Idh1: (TS22, RNA in situ) PMID:14681479
- Cdca7: (TS22, RNA in situ) PMID:14681479
- Otp: (TS22, RNA in situ) PMID:14681479
- Pola2: (TS22, RNA in situ) PMID:14681479
- B3gat3: (TS22, RNA in situ) PMID:14681479
- Rpp14: (TS22, RNA in situ) PMID:14681479
- Kyat1: (TS22, RNA in situ) PMID:14681479
- Sox5: (TS22, RNA in situ) PMID:14681479
- Col18a1: (TS22, RNA in situ) PMID:14681479
- Farsb: (TS22, RNA in situ) PMID:14681479
- Mapk3: (TS22, RNA in situ) PMID:14681479
- Plcl2: (TS22, RNA in situ) PMID:14681479
- Trit1: (TS22, RNA in situ) PMID:14681479
- Lars1: (TS22, RNA in situ) PMID:14681479
- Foxo3: (TS22, RNA in situ) PMID:14681479
- Gata3: (TS22, RNA in situ) PMID:14681479
- Chdh (choline dehydrogenase): (TS22, RNA in situ) PMID:14681479
- Dvl1 (dishevelled segment polarity protein 1): (TS20, RT-PCR) PMID:18635608; (TS19, RT-PCR) PMID:18635608; 1 more
- Negr1: (TS22, RNA in situ) PMID:14681479
- Mgat2: (TS22, RNA in situ) PMID:14681479
- Extl3: (TS22, RNA in situ) PMID:14681479
- Arid1b: (TS22, RNA in situ) PMID:14681479
- L3mbtl1: (TS22, RNA in situ) PMID:14681479
- Tle3: (TS22, RNA in situ) PMID:14681479
- Smc3: (TS22, RNA in situ) PMID:14681479
- Ube2k: (TS22, RNA in situ) PMID:14681479
- Tob1: (TS19, RNA in situ) PMID:20059953
- Pde6d: (TS22, RNA in situ) PMID:14681479
- Atp5mc2: (TS22, RNA in situ) PMID:14681479
- Rarg: (TS21, RNA in situ) PMID:2161730; (TS21, RNA in situ); 7 more
- Anp32a: (TS22, RNA in situ) PMID:14681479
- Art4: (TS22, RNA in situ) PMID:14681479
- Ndufv2 (NADH:ubiquinone oxidoreductase core subunit V2): (TS22, RNA in situ) PMID:14681479
- Rad21: (TS22, RNA in situ) PMID:14681479
- Tbx3: (TS19, RNA in situ) PMID:20059953; (TS19, RNA in situ) PMID:24146773; 1 more
- Fzd2: (TS22, RNA in situ) PMID:17953485; (TS22, RNA in situ) PMID:14681479; 3 more
- Btf3: (TS22, RNA in situ) PMID:14681479
- Pklr: (TS22, RNA in situ) PMID:14681479
- Ptch1: (TS21, RNA in situ) PMID:11684660; (TS20, RNA in situ) PMID:12074550; 1 more
- Pdha1: (TS22, RNA in situ) PMID:14681479
- Pla2g2f: (TS22, RNA in situ) PMID:14681479
- Gsc: (TS22, RNA in situ) PMID:9566956; (TS22, RNA in situ) PMID:14681479
- Gabpa (GA repeat binding protein, alpha): (TS22, RNA in situ) PMID:14681479
- Pcyt2: (TS22, RNA in situ) PMID:14681479
- Pln: (TS22, RNA in situ) PMID:14681479
- Bckdhb: (TS22, RNA in situ) PMID:14681479
- Nos1: (TS22, RNA in situ) PMID:14681479
- Pafah1b1: (TS22, RNA in situ) PMID:14681479
- Kdm1b: (TS22, RNA in situ) PMID:14681479
- Sprr1a: (TS22, RNA in situ) PMID:14681479
- Gstm5: (TS22, RNA in situ) PMID:14681479
- Prkaca: (TS22, RNA in situ) PMID:14681479
- Fgf8: (TS20, RNA in situ) PMID:12074550; (TS20, RNA in situ) PMID:14602679; 7 more
- Hoxa10 (homeobox A10): (TS20, RNA in situ) PMID:7862151
- Gria1: (TS22, RNA in situ) PMID:14681479; (TS22, RNA in situ) PMID:17953485
- Uchl1: (TS22, RNA in situ) PMID:14681479
- Sim2: (TS22, RNA in situ) PMID:14681479
- Tm7sf3 (transmembrane 7 superfamily member 3): (TS22, RNA in situ) PMID:14681479
- Mecom: (TS22, RNA in situ) PMID:14681479
- Ca15: (TS22, RNA in situ) PMID:14681479
- Glb1: (TS22, RNA in situ) PMID:14681479
- Me3: (TS22, RNA in situ) PMID:14681479
- Taf3: (TS22, RNA in situ) PMID:14681479
- D16Ertd472e: (TS22, RNA in situ) PMID:14681479
- Irx2: (TS22, RNA in situ) PMID:14681479
- Smad1: (TS22, RNA in situ) PMID:14681479
- Cpe: (TS22, RNA in situ) PMID:14681479
- Ifnar1: (TS22, RNA in situ) PMID:14681479
- Grem1 (gremlin 1, DAN family BMP antagonist): (TS21, RT-PCR) PMID:21968101
- Foxm1 (forkhead box M1): (TS22, RNA in situ) PMID:14681479
- Crb1: (TS22, RNA in situ) PMID:14681479
- Lix1: (TS20, RNA in situ) PMID:12638132; (TS22, RNA in situ) PMID:14681479
- Fgf1: (TS22, RNA in situ) PMID:14681479
- Npepps: (TS22, RNA in situ) PMID:14681479
- Tmem176b: (TS22, RNA in situ) PMID:14681479
- Hlf: (TS22, RNA in situ) PMID:14681479
- Tac1: (TS23, RNA in situ) PMID:7545574; (TS22, RNA in situ) PMID:14681479; 1 more
- Tsc22d1: (TS22, RNA in situ) PMID:14681479
- Syne1: (TS22, RNA in situ) PMID:14681479
- Cbr1: (TS22, RNA in situ) PMID:14681479
- Dmrta2: (TS22, RNA in situ) PMID:14681479
- Pde8b: (TS22, RNA in situ) PMID:14681479
- Cited2: (TS22, RNA in situ) PMID:14681479
- Fh1: (TS22, RNA in situ) PMID:14681479
- Cpz: (TS22, RNA in situ) PMID:14681479
- Igf2: (TS22, RNA in situ) PMID:14681479
- Map4k3: (TS22, RNA in situ) PMID:14681479
- Nf2: (TS22, RNA in situ) PMID:14681479
- Guk1: (TS22, RNA in situ) PMID:14681479
- Arhgap5: (TS22, RNA in situ) PMID:14681479; (TS22, RNA in situ) PMID:17953485
- Inhba: (TS21, RNA in situ) PMID:7821227
- Mdk: (TS22, RNA in situ) PMID:7867507; (TS22, RNA in situ) PMID:14681479
- Slc8a1: (TS22, RNA in situ) PMID:14681479
- Wnk1: (TS22, RNA in situ) PMID:14681479
- Mcm5: (TS22, RNA in situ) PMID:14681479; (TS19, RNA in situ) PMID:20059953
- Trim25: (TS22, RNA in situ) PMID:14681479
- Dkk4: (TS22, RNA in situ) PMID:14681479
- Idh3g: (TS22, RNA in situ) PMID:14681479
- Tfap2b: (TS21, RNA in situ) PMID:20510229
- Syncrip: (TS22, RNA in situ) PMID:14681479
- Gpd2: (TS22, RNA in situ) PMID:14681479
- Suox: (TS22, RNA in situ) PMID:14681479
- Cdh11: (TS22, RNA in situ) PMID:14681479
- Pla2g4a: (TS22, RNA in situ) PMID:14681479
- Thra: (TS22, RNA in situ) PMID:14681479
- Abl1: (TS22, RNA in situ) PMID:14681479
- Nkx1-2 (NK1 homeobox 2): (TS22, RNA in situ) PMID:10681422
- Zfpm1: (TS22, RNA in situ) PMID:14681479
- Map2k2: (TS22, RNA in situ) PMID:14681479
- Lef1: (TS22, RNA in situ) PMID:8223271; (TS22, RNA in situ) PMID:14681479; 4 more
- Zfp516: (TS22, RNA in situ) PMID:14681479
- Adcy5: (TS22, RNA in situ) PMID:14681479
- Srd5a1: (TS22, RNA in situ) PMID:14681479
- Enpp2: (TS21, RNA in situ) PMID:17366625; (TS22, RNA in situ) PMID:14681479; 1 more
- Stam2: (TS25, knock-in reporter) PMID:22143071; (TS26, knock-in reporter) PMID:22143071; 1 more
- Irx3: (TS22, RNA in situ) PMID:14681479
- Mtf2: (TS22, RNA in situ) PMID:14681479
- Eno1 (enolase 1, alpha non-neuron): (TS22, RNA in situ) PMID:14681479
- Tfap2a: (TS19, RNA in situ) PMID:8808408
- Dll1: (TS22, RNA in situ) PMID:14681479
- Hes6: (TS22, RNA in situ) PMID:14681479
- Taf1: (TS19, RNA in situ) PMID:24146773; (TS19, RNA in situ) PMID:20059953
- Zbtb18: (TS22, RNA in situ) PMID:14681479
- Adss2: (TS22, RNA in situ) PMID:14681479
- Gclc: (TS22, RNA in situ) PMID:14681479
- Otx2: (TS22, RNA in situ) PMID:14681479
- Cdo1: (TS22, RNA in situ) PMID:14681479
- Cnih2: (TS22, RNA in situ) PMID:14681479
- Ass1: (TS22, RNA in situ) PMID:14681479
- Stk25: (TS22, RNA in situ) PMID:14681479
- Gtf2e1 (general transcription factor II E, polypeptide 1 (alpha subunit)): (TS22, RNA in situ) PMID:14681479
- Smpd3: (TS22, RNA in situ) PMID:14681479
- Elf1: (TS22, RNA in situ) PMID:14681479
- Hspb7: (TS22, RNA in situ) PMID:14681479
- Acsl5: (TS22, RNA in situ) PMID:14681479
- Rnaset2a: (TS22, RNA in situ) PMID:14681479
- Os9: (TS22, RNA in situ) PMID:14681479
- Syt3: (TS22, RNA in situ) PMID:14681479
- Mgat4a: (TS22, RNA in situ) PMID:14681479
- Kif4: (TS22, RNA in situ) PMID:14681479
- Serpine2: (TS21, RNA in situ) PMID:8306878
- Otx1: (TS22, RNA in situ) PMID:17953485; (TS22, RNA in situ) PMID:14681479
- Haus6: (TS22, RNA in situ) PMID:14681479
- Adcy4: (TS22, RNA in situ) PMID:14681479
- Th: (TS22, RNA in situ) PMID:14681479
- Fosl2: (TS19, RNA in situ) PMID:20059953
